GO term: small GTPase binding
Species: Sus scrofa
Database: Gene Ontology annotations
Description: Binding to a small monomeric GTPase.
Identifier: GO:0031267
Parent terms: is a GTPase binding
Aspect: molecular function
Evidence codes: IBA biological aspect of ancestor; IDA direct assay; IEA electronic annotation; ISS sequence or structural similarity

Genes annotated directly (9):
- ARHGEF2 (Rho/Rac guanine nucleotide exchange factor 2): enables, IDA PMID:23389627; IEA; ISS
- RABGGTA (Rab geranylgeranyltransferase subunit alpha): enables, ISS
- BRK1 (BRICK1 subunit of SCAR/WAVE actin nucleating complex): contributes to, IEA
- EXPH5 (exophilin 5): enables, ISS; IEA
- GGA2 (golgi associated, gamma adaptin ear containing, ARF binding protein 2): enables, IEA; IBA
- CYFIP1 (cytoplasmic FMR1 interacting protein 1): contributes to, IEA | enables, IEA
- NCKAP1 (NCK associated protein 1): contributes to, IEA
- GGA3 (golgi associated, gamma adaptin ear containing, ARF binding protein 3): enables, IEA; IBA
- DENND5B (DENN domain containing 5B): enables, IEA; IBA

Genes annotated directly: enables, IBA (26):
PLEKHG3, A0A5G2QZ07, GAPVD1, DENND10, C1H15orf62, ALS2CL, DOCK5, EHBP1, A0A5G2QET8, DOCK1, CDC42EP3, GIT1, EHBP1L1, PLEKHG2, TRIP11, PLEKHG1, CCDC186, VPS9D1, GIT2, DOCK3, CDC42EP1, A0A4X1VAJ5, CDC42EP4, RABGEF1, RINL,
TBC1D9B

Genes annotated directly: enables, IEA (161):
A0A8W4FEZ7 ABCA1 ANKRD27 AP1G1 ARHGAP44 ARHGDIB ARHGEF16 BICD1 BICD2 BICDL2 CDC42SE1 CDC42SE2 CHM CHML CIB1 CSE1L CYFIP2 CYRIA CYRIB DAAM1 DAAM2 DAPK3 DENND1A DENND1B DENND5A
DEPDC5 DGKI DIAPH1 DIAPH2 DIAPH3 DOCK10 DRC4 DVL2 DVL3 EPS8 EVI5 EVI5L EXOC2 EXOC5 EXOC8 FGD1 FGD4 FMNL1 FMNL2 FMNL3 GARRE1 GGA1 GOLGA5 HACE1 IFT20
IPO11 IPO13 IPO4 IPO5 IPO7 IPO8 IPO9 IQGAP1 IQGAP2 IQGAP3 KIF3B KPNB1 LRRK2 LSM2 MAPKAP1 MICAL1 MLPH MYO1C MYO5A MYO5B MYO9B MYRIP NCF2 NDRG1 NGFR
NOX1 NOXA1 NUTF2 NXT1 OCRL ODAD3 PAK2 PDE6D PIH1D2 PKN1 PKN2 PKN3 PLCE1 PPP6R1 PRKCH RAB11FIP1 RAB11FIP2 RAB11FIP3 RAB11FIP5 RAB3GAP1 RAF1 RALBP1 RANBP17 RAP1A RAP1GAP
RAPGEF6 RASGRP3 RASSF1 RBSN RCC1 RCC2 RGP1 RGPD4 RHOBTB3 RIC1 RIMS1 RIMS2 RIMS3 RIMS4 RNF152 RNF41 ROCK1 ROCK2 RPH3A RPH3AL RPTOR RTKN RUSC2 SGSM2 SGSM3
SH3BP4 SIKE1 SOD1 SRGAP1 SRGAP2 STRIP1 SYTL1 SYTL2 SYTL3 SYTL4 SYTL5 TBC1D20 TBC1D21 TBC1D30 TBC1D7 TMEM127 TNFAIP1 TNPO1 TNPO2 TNPO3 TSC2 ULK1 UNC13D USP33 USP6NL
WAS WDR44 WHAMM XPO1 XPO4 XPO5 XPO6 XPO7 XPOT YIPF1 YIPF2

Genes annotated directly: enables, IBA; IEA (12):
RANGRF, CDC42EP2, MICALL2, MICALL1, ANKFY1, RABGAP1L, RIN3, RANGAP1, RILP, CDC42EP5, RABGAP1, RAB3GAP2
